Organism: Macaca mulatta
Source: Gene Ontology annotations
Aspect: biological process
Evidence codes: IBA biological aspect of ancestor; IEA electronic annotation

Genes annotated directly (4):
- PFKFB1 (6-phosphofructo-2-kinase/fructose-2,6-biphosphatase 1): involved in, IBA; IEA
- PFKFB2 (6-phosphofructo-2-kinase/fructose-2,6-biphosphatase 2): involved in, IEA; IBA
- PFKFB3 (6-phosphofructo-2-kinase/fructose-2,6-biphosphatase 3): involved in, IEA; IBA
- PFKFB4 (6-phosphofructo-2-kinase/fructose-2,6-biphosphatase 4): involved in, IEA; IBA

GO term: fructose 2,6-bisphosphate metabolic process
The chemical reactions and pathways involving fructose 2,6-bisphosphate. The D enantiomer is an important regulator of the glycolytic and gluconeogenic pathways. It inhibits fructose 1,6-bisphosphatase and activates phosphofructokinase.
Identifier: GO:0006003
Synonyms: fructose 2,6-bisphosphate metabolism
Parent terms: is a organophosphate metabolic process; is a carbohydrate derivative metabolic process
